Disease: short-rib thoracic dysplasia 19 with or without polydactyly
Species: Rattus norvegicus
Database: Alliance of Genome Resources disease annotations
Description: An asphyxiating thoracic dystrophy that has material basis in compound heterozygous mutation in the IFT81 gene on chromosome 12q24.
Identifier: DOID:0080295
Synonyms: IFT81-RELATED DISORDERS; short-rib thoracic dysplasia 19 without polydactyly; SRTD19
Parent terms: is a asphyxiating thoracic dystrophy; is a autosomal recessive disease
Evidence codes: IEA electronic annotation

Associated genes (1):
- Ift81 (intraflagellar transport 81): implicated via orthology, IEA based on IFT81 (Hsa)
